Gene list: GOCC_PITUITARY_GONADOTROPIN_COMPLEX
Species: Homo sapiens
Database: MSigDB 2026.2.Hs, GO cellular component
Description: pituitary gonadotropin complex
Exact source: GO:0061696

Members (5):
FSHB CGA CGB3 LHB TSHB
